NCOA1 (nuclear receptor coactivator 1) (part 1 of 6)
Homo sapiens, GTRD 20.06

Method: at least one ChIP-seq meta-cluster of the factor in the promoter, -1000 to +100 bp from the transcription start site

Bound genes (17162):
PBRM1, USP31, RPL7P30, RN7SL744P, SQOR, PUM3, CTSH, ENSG00000235035, ENSG00000261416, MIR7153, ALDH3B2, LIPG, TTC23L, GDPD3, LOC101928053, AC073283.1, ZFAT-AS1, ENSG00000267858, GPBAR1, MND1, RNF10, CHIC2, LINC01305, SPATA33, NFXL1,
DHX57, UBR4, RAB33B, PIGM, DKK3, NUP107, BNIP3P24, CD36, DENND4C, ESCO2, POLR2C, PSCA, CDYL2, ADGRF4, ENSG00000258038, RBBP6, ZBTB20, ENSG00000249055, LIAT1, LRP2BP, ASH2L, CISTR, AC079793.1, ENSG00000277306, ENSG00000231840,
SAMSN1-AS1, CLEC4M, RASGRP3, ENSG00000272869, BSX, SLC35F5, ENSG00000261067, PARP12, ZNF184, DDX51, NARS1, GLI2, SIVA1, TRIM46, ZMYND12, RHOD, CTSB, ZHX3, IGHV3-16, ELP4, MAP3K3, ZNF623, ENSG00000255141, LRRC73, TRIM6-TRIM34,
AD000671.3, ENSG00000214289, LINC01191, MICOS10, ZNF28, MRPL49, NRP1, POMGNT1, AP2A2, ENSG00000269303, CDC25B, LOC730668, AL020996.1, AFG3L2, MTPAP, MOB1A, AL590705.1, ZNF43, KAT6A, CCT6B, CSPP1, CYP2E1, DGAT1, PUS1, LRRC14,
ZNHIT2, AC027097.2, BCL6, KIF3A, RPL23AP89, MAN1C1, ANKRD12, RN7SL496P, AL133353.1, RPL11, PATJ, DHX33, TXNDC15, DLD, NRAS, NEFM, CTTNBP2, CDR2, ENSG00000271629, ELK4, SNHG4, ZNF385A, RPL36, CLSTN2, RCN2,
HDAC4-AS1, COL11A1, PXN, RC3H2, PRMT2IP, RNF14P2, AC211476.2, TMEM33, TAFA2, DNAJB5, CHID1, ENSG00000227953, OSBP2, CAPN7, RNU6-316P, ENSG00000274944, FEM1B, DPY19L2, MOCS1, ASNS, FBXO28, ENY2, ENSG00000271335, ENSG00000279673, DHRS11,
NDFIP2, FBXO34-AS1, DROSHA, ENSG00000124593, STX6, SLC23A3, NEXN, SINHCAF, LINC00471, RIF1, ANKRD28, AP005137.2, TSPAN32, MAP6D1, HROB, DLG1, LHX3, MTX2, ZNF891, ISY1, CSRNP3, LINC01781, ZNF784, AP5S1, ZNF584,
GTF2H3, GALNT12, LINC02029, EIF4B, ID1, KLHL26, EVA1A-AS, SCAMP2, TMEM131L, MITD1, NOM1, SATB1, DNAJC4, CFDP1, CBY1, ENSG00000273654, C11orf71, SELENOI, PDCD7, LINC01140, PDCD2L, MYL11, UBQLN1, ODF2, LINC01399,
KLF5, WDFY1, AC104823.1, AL353622.2, CTIF, ENSG00000267191, TSLIG3B, CMTM8, ENSG00000230084, PSEN2, LINC01128, NDUFS6, PLAU, SUCLG2, ZWINT, E2F5, CCDC137P1, NSMF, NUP43, PRRT2, GMPR2, MOCS3, AL163192.1, CPED1, CDK18,
EEF2K, SMARCA2, UQCRH, LINC01029, ENSG00000256861, UBE2V1, CENPS-CORT, LINC00853, COX7A2, ZNF143, RNF144B, VPS72, ABCC10, USP25, AL357078.1, ENSG00000258384, TLCD3B, LOC105370921, FOCAD, GIN1, LRRC26, CLDN14-AS1, ABCF3, AC007686.2, LMAN1L,
AC021594.1, TRIM9, RAB3D, JAG1, CLIP4, AP001267.4, LSMEM1, TRIM28, TRBV7-7, NKX2-1, UNC79, RNF215, ENSG00000258691, SCGB1D2, PHF2, GPSM3, ACY1, TXNRD2, ENSG00000256420, FXYD6, UBN2, FBXL9P, RIC1, NOD2, AGER,
BCAS4, PRDM16, ENSG00000213204, ENSG00000245468, ACTG1P25, AL451137.2, CHTF18, SLC5A5, LOC100130612, TSTD1, DLGAP4, ZNF778-DT, ZC3H15, ATP5PBP8, EXOC3L4, S100A1, SLC25A5, MUC15, AC005323.2, MED12, ENSG00000223774, FAXDC2, MIR3924, TOP2A, SLC38A12,
NDE1, MBP, PDGFRB, ENSG00000253582, ZNF236-DT, ENSG00000271299, ENSG00000279662, ENSG00000237419, POFUT3, LINC02728, LINC01144, AC005332.1, LYPD5, ADAM30, C19orf53, ENSG00000256966, ABCE1, PNKP, GRIA2, SCO2, CASC16, CRELD1, AC105429.1, SERPINI1, KBTBD11-AS1,
KCNK5, LINC03016, CCT7P2, LOC124904522, ZFYVE9, GPR180, DCAF12, FAM91A1, ENSG00000225328, NACA, ENSG00000262708, MAP4K1, ZNF608, MTG2, CSRNP1, OR10J7P, ZFP14, RFC4, ENSG00000219604, ENSG00000227589, ATCAY, ENSG00000261242, BIVM, ARMH1, MIR338,
FGD2, IFFO1, YPEL4, DAGLB, VESTAR, PRRC2B, ENSG00000236847, RNF14, KMT2C, RMI1, NOL8, GLUL, CFAP276, CEP95, VTCN1, YPEL3, CPAP, CAMK2N1, PLCL1, NSMAF, KLHL31, ENSG00000279022, CFAP298-TCP10L, ALDH6A1, SLC38A8,
ATXN1, AC010487.3, LINC02518, AL080251.1, AC018761.2, TAOK2, DPY19L4, RETSAT, KIF23, PRPF18, IQCH, ENSG00000259059, CCDC124, ING4, VMP1, CDK5RAP2, ZNF816, EZH2, COPB2, H1-10, STK4, MYO1E, ENSG00000228933, FLG-AS1, RIN2,
EXOSC8, ADAP1, AF111169.2, ENSG00000225935, ENSG00000203709, RAD51AP1, ATRX, NDUFAF5, MED9, UBXN1, NDUFS7, NUDT8, SEPTIN9-DT, LINC01581, BLOC1S4, ENSG00000254854, RBAK, XRCC1, RNU6-553P, ENSG00000228274, BAIAP2, ENSG00000275294, RAMAC, PIGBOS1, MIR3119-1,
KHNYN, FA2H, ANKHD1, PNPLA7, CDK1, ENSG00000258290, GPATCH3, DNAJC5, SLC25A36, COX7A2L, GJB1, LVRN, ETV4, SGPP1, COXFA4L2, AL133342.1, ENSG00000270902, DIS3L-AS1, RABGAP1, ZNF317, ALG10B, CLTA, RNF166, DPCD, AC002470.1,
TIGIT, MARCHF5, PPM1F, RNA5SP89, ENSG00000205754, RSPH14, DPY19L2P3, ENSG00000253111, LOC124903629, PTP4A2, ENSG00000257129, KBTBD6, MED21, NRXN2, VAV3, PSMD2, ENSG00000279683, ENSG00000267174, ENSG00000258457, DMWD, NIFKP7, MT-TT, COA6, CRYZ, TRMT9B,
VPS4B, CNNM3, SURF2, PPARG, STAT3, SUPT3H, AOPEP, LRRC10B, ENSG00000270316, ENSG00000271741, RPL8, NPHP4, MDGA1, ENSG00000280032, ENSG00000276556, RASSF6, ZSCAN20, TLE6, ENSG00000257221, ARHGAP8, MAP4K2, FMO4, MIGA1, FAF2, MKNK1,
CCDC172, MRGPRG-AS1, RWDD4, CHD9, SLC35E3, BASP1-AS1, AC068790.6, MAML1, TBC1D10B, SLC25A12, ENSG00000260093, RBM12B, ENSG00000268870, DNAAF19, CAP1, AP000755.1, TMCC1, ARRDC3, CCDC122, ENSG00000267282, TLE5, ENSG00000266289, PTGES3L, SNRNP27, ARFGAP1,
PAXIP1, CSTF1, POLI, RPRM, ANKDD1B, LINC01229, AL132642.1, TGS1, CAPRIN2, AGBL5-AS1, H3C10, WRAP53, AL359710.1, LMF2, RNA5SP388, IGF1, MIR6802, EPHA5-AS1, FANCI, CARMIL2, SLFN5, ZKSCAN3, MPHOSPH10, TWF1, AP1G1,
ZNF35, AC010982.1, ANKS6, AC008522.1, MEI1, BFSP2-AS1, AC026691.1, B3GALT1-AS1, MTATP6P16, MRPL18, MTF2, MARCKSL1, ENSG00000259550, RPL7AP51, MIR4690, SH2D2A, JADE3, FAM78B, D2HGDH, SNORD60, MIR548AA1, SPA17, RNY3P11, ENSG00000272259, ITPRID2,
PLEKHH3, ENOX1, TMEM204, MIR944, MBTPS2, CEP15, C15orf40, MIR1260B, CCDC187, MTNR1A, ENSG00000268279, OLFM1, CCDC57, PLAC9, RHOT1, NFATC2IP-AS1, FGD3, FBXL17, FAABTP, GUK1, OSBPL11, AMOTL1, SCO1, RPL19P14, ALPK2,
MIR3190, APBB2, SDR16C6P, CHM, LGALSL, SLC9A7, ENSG00000229498, LIN7B, ENSG00000282527, AP3D1, GPKOW, MED29, ETV2, TBX2, ENSG00000265888, MIR4713HG, RNPC3, TM4SF1-AS1, MARS1, ENSG00000231770, GATM, AC126763.1, CACUL1, ENSG00000280010, AC145285.3,
RBM33-DT, NDC1, DOCK3, UBE2Q2P13, TFCP2, MIR541, GTF2E2, AC023790.2, ENSG00000233547, CHMP4C, CNOT1, CIDEB, TCF3, BX470209.1, ADGRG6, GPR108, ENSG00000272677, ANKRD23, SLC11A2, MTARC2, KATNIP, ENSG00000230913, AC068418.1, LOC105376944, PNP,
SETD5, ENSG00000248543, RIOX2, VRK2, HOMER3, FAM89A, MSANTD1, ELP1, CCDC14, MLLT3, STYX, FOXA2, MAP4, LOC124900421, PRKRA, NENFP3, TPP2, ENSG00000235645, C6orf62, AL391095.1, MCRS1, EXOSC10, PRSS53, ENSG00000260404, C5orf47,
MOSPD1, PDGFB, RNMT, RUNX1T1, WWP2, AC006213.2, REPIN1, ARHGAP11A, ENSG00000228261, AP000757.2, MRPS18C, IL15RA, MTRF1L, CENPK, RPS20, MCM7, AC034236.3, GIT2, ARFGEF1, CCT7, FAM204CP, PSMC1, FAM86C2P, AC022973.4, LINC02920,
C5AR1, RESF1, UTP23, PSMB1, CCDC110, DTX3L, SDHAF2, SLC39A10, HNRNPH1, CEP85L, ENSG00000271576, GREB1, RGS19, RNA5SP44, CD22, HM13-AS1, MRPS33, ATOSA, RSL1D1, EPRS1, AC022509.4, MED27, KLF2-DT, ALS2, MBNL1,
GAS2L3, KAT2B, GEM, FBXO34, CETN2, AP002008.1, ENDOV, IARS1, ENSG00000225992, MBOAT1, NETO2, RAB37, AC090115.1, CRTC2, DGLUCY, DHPS, PGP, ABCC5-AS1, LINC02241, GPR137B, ZNF19, RAB6C-AS1, PIK3CA, ENSG00000253615, CD59,
DTNA, SPATA1, RN7SL166P, ST6GALNAC4, AP4E1, NAA60, ENSG00000233766, ZNF687-AS1, COG2, GJA9, SNORA63, ST18, TMEM106A, ENSG00000228234, ENSG00000245526, MIR4524B, ENSG00000272410, SENP2, ATP5F1A, AC104695.4, SLC35C1, NDUFV2-AS1, TTC7B, AC010761.6, BRCA1,
CA10, TMEM231, NOCT, HRCT1, PLAA, CHMP2A, CNPY3, ENSG00000232903, FHIP1A, PTOV1, SPATA4, CCDC66, NUDT13, SLC20A2, RAD54B, SLC46A3, SPOUT1, HYCC1, CENPT, SPATA13, SLC27A1, IKZF4, RNU6-157P, OTUD4, ENSG00000258142,
ENSG00000256349, DZIP3, ENSG00000258467, ENSG00000258665, RP9P, NEMF, SUPV3L1, PKD1, ENSG00000272801, NCBP2AS2, TLE4, LOC124903667, HYLS1, ENSG00000267001, NF1, ACTMAP, ARPC2, SAC3D1, TNPO2, SLC20A1, CALM3, ENSG00000238164, MIF4GD, PRICKLE3, TBC1D1,
RBM15B, CCDC142, SLC25A5-AS1, MTERF1, UQCRC1, CASC17, WDR82, THNSL2, PHACTR2, TUT7, MT2A, RNF2, USP20, BRIP1, ENSG00000255254, BMPR2, FHIP1A-DT, TRAV32, AC062032.1, ADCY6-DT, CNTN2, TPT1, ENSG00000214796, EPN3, DHTKD1,
DRAM1, COPS7B, ENSG00000273851, ATP6V1A, TGM2, PDZD7, EHD3, HIPK3, AC009088.3, IFT122, IWS1, KCNH1, ZNF439, ENSG00000279879, ABCA1, ARHGAP1, MIR1200, LINC00652, PIK3CB, RSBN1L, MIR5692C2, ENSG00000230641, PI4KB, USP24, TGFA,
NUAK1, KIAA1143, RAB1B, NF2, AL358790.1, DDAH1, AL022310.1, LOC101927609, GCH1, AC242426.2, COTL1, CHAMP1, GRIFIN, AL392046.1, PLEKHM1P1, PCDH8, ZNF860, ENSG00000235354, ARHGEF28, CLN5, ENSG00000270977, H2BC15, MIPEPP3, SCARNA16, PIGL,
HSF4, NMRK1, ANKRD52, CCHCR1, ECHDC1, CTNNBIP1, MSL3, GNAZ, ESD, LINC02709, SCG3, PRSS12, AC005540.1, CHCHD5, AL355297.2, AURKAIP1, AC008667.4, ACAD9, ENSG00000258658, POLR2K, KIF7, AC023510.1, LOC101927018, CALB2, CRYAB,
NCOA6, BDKRB2, POLQ, ABCA11P, LOC100130801, CCNA2, VPS35L, TMEM63A, ALDH4A1, ABT1, VMA21, ENSG00000237879, TUBGCP2, NAPEPLD, AC005789.1, TMEM18-DT, CNEP1R1, CBX3, ENSG00000261717, TDH, STIM2-AS1, AMER1, C5orf58, ENSG00000253865, ENSG00000215483,
NAA10, ZC3H13, SHLD2, KXD1, LINC01339, ENSG00000248050, AL162386.2, PSENEN, TVP23B, S100A10, LARP1, UFSP2, KIF20A, SDCBP2, ZNF613, HARBI1, FRG1HP, MIR93, TBC1D15, GOLGA1, H2AC11, ENSG00000277112, AL139099.2, TBL1X, ANAPC1,
KAT6B, CCER1, CISD2, SLC7A6, SHFL, PLEKHB1, PAPSS2, PARD6A, ENSG00000255663, YIPF3, CEP76, ENSG00000282836, IFT20, SAMD11, CTXN3, ABHD5, COLCA1, ESYT3, UNC45A, HSPA5, AC074212.1, TXNIP, CLDN1, C8orf88, OGFRL1,
ARMC9, ENSG00000270986, MTFR1, MAPK8, LINC01778, PLEKHS1, LYNX1, AL135905.1, AL022323.2, PMS2CL, ZNF629, PPIL3, MT-CO1, TLN2-AS2, DDX3P2, SNORA16A, TUFM, AARS2, ENSG00000257350, KRABD2, STAG1, SELENOK, TIAM1-AS1, KNL1, ASCL2,
ENSG00000213525, RNU6-491P, RBM45, LINC01686, CCDC194, RRP8, TLN1, VOPP1, TXLNG, HSD17B1-AS1, DRD3, TAAR3P, ATP6V0A1, DCUN1D5, E2F1, UBALD2, TXN2, B3GLCT, MYL4, ZNF493, PLPP3, ENSG00000275839, MLH1, LINC01962, CEP70,
RN7SKP175, HYAL4, ZNF514, SLC35A3, CLMB, MSANTD3, PANK4, ENSG00000283299, CDHR3, BNIP3, WDSUB1, LZTFL1, ENSG00000257800, PSMC5, TMEM106B, RNU6ATAC16P, CYP2U1, RN7SKP92, ENSG00000253623, ENSG00000236269, TET3, SMIM29, OLAH, PITX1-AS1, ENSG00000235150,
AC093227.1, AL732292.2, RGMA, LCMT1-AS1, UBE2G1, LINC02482, LMCD1, ENSG00000197182, PAX5, MTCO2P30, SCYL2, U47924.1, POR, TMEM230, CFAP69, TUSC1, SCARNA13, ENSG00000188185, SNORD35B, SPMIP8, APP, Z98884.1, XPC, DDIT3, LOC100420385,
MPPE1, ENSG00000230571, GLIPR1L1, ENSG00000279667, HSPE1-MOB4, MRPL15, SGO1, DNAH14, ENSG00000276206, CPLX1, PMS2, RBM48, NSRP1, ELAC1, ZNF585B, GIT1, OGDHL, C2orf69, INKA2, ENSG00000239899, AL357314.1, SLC6A8, LOC642361, AC090772.2, ABCC4,
SAP30, GMDS, ENSG00000273734, GIMAP7, MRPL50, AP3B2, KLHDC2, RPS23, TRAM2, ENSG00000239207, HOXC13, PRDM4, GNAQ, ENSG00000230091, RN7SKP290, ADIPOR1, DRC2, PARGP1, PIK3C2B, ENSG00000278144, TTN, ENSG00000251609, LEMD3, DYRK4, RPL31P19,
ENSG00000223804, SEC13, TACC3, LACTB, SSH1, HACD3, ENSG00000204637, ENSG00000237643, MACC1, LINC01433, FADS1, SP1, ENSG00000270299, STARD5, LINC03146, ENSG00000204060, TRBV7-3, NR2F2, LPIN2, PHKG2, EXD2, ENSG00000271430, ZNF451, SEMA6B, SRSF9,
SPOPL, ENSG00000272104, AC008735.2, EDEM2, TIMM29, AC009093.4, MYLIP, ENSG00000280959, CCDC85C, NSMCE1-DT, RN7SL258P, SYS1, STT3B, PPP1R9B, LINC01168, FLJ33534, TMEM120A, AC113615.1, HMX3, HTR4, HMGN1P32, TFG, OXTR, ENSG00000162699, LLGL2,
SFT2D2, APOM, LTN1, ZDHHC1, MROH6, AL358933.1, EXOSC5, SPAG17, ENSG00000226756, RNU4ATAC4P, DUOX2, ENSG00000268744, ZFP64, ENSG00000237947, HGS, DNAJC30, AC132219.1, STARD3NL, EGR4, HIC1, ENSG00000259595, PROSER2-AS1, SGK3, TSPAN13, IQSEC1,
KLHL22, CD81, UGCG, DDX18, MIR3621, MIR6720, KAZN, TMEM50A, ENSG00000249302, ENSG00000215399, C8orf76, ENSG00000276304, PITPNA, ENSG00000281676, TOM1L2, AGR2, ENSG00000243024, CLPX, TSPAN8, ENSG00000256540, ENSG00000248740, ENSG00000223473, AC113331.1, CREBL2, CA5B,
CAPZA2, TBX19, XPOT, ENSG00000254027, RPS19, TMEM101, ENSG00000258790, LINC02102, RAPGEF4, NAALADL2, TJP3, CMPK1, CDH18, ABCC1, NLRP11, ENSG00000255872, TMEM185B, DIS3, RPL28, PTBP2, ABTB3, SLC35D4, RPSAP16, RNF213, HSPA12A,
AL139035.1, SLC25A22, RNU6-169P, SH3BP4, GATA3-AS1, COPA, AP000692.2, HMGB1P30, STAB1, ENSG00000259498, SLC6A6, AL451085.1, C10orf90, IRF7, ZNF420, JUND, ENSG00000253959, AC104662.2, RBPMS, USP11, SLC22A12, EGFLAM, RNU4-46P, CACNA1A, CT75,
MTND2P31, ENSG00000260657, MTCYBP7, MIF4GD-DT, PHB2, DDX24, LOC100419932, ENSG00000225975, UNKL, ARHGAP42, RNU6-932P, EPG5, EXOC5, IGFBP3, ENSG00000229303, AC073842.2, FCF1, AC135048.3, MIR4765, KLHL36, MRPS21, SPEF1, ENSG00000262623, SDC2, CRPPA-AS1,
WDR77, TAL1, SLCO1C1, RN7SL2, ENSG00000178882, SCYL3, ZNF273, FLNA, XTBD1, ENSG00000283108, ENSG00000253125, DAB1, HRH3, GTF2F1, AP3S2, FAM81B, MINDY2-DT, MDN1, ANKRD13D, NUP50-DT, KRTDAP, TCP11L2, NEURL3, RPS11P5, DIAPH1-AS1,
CAPRIN1, ACTL6B, SEMA3C, VEZT, BUD13-DT, ORAI2, ITGA9-AS1, ENSG00000250496, PPIL2, PRICKLE2-AS3, DUBR, RSL24D1, CDK2AP2, DHH-AS1, RMND1, FKBP10, NEMP2-DT, RNU5B-1, ZBTB22, LINC00479, ENSG00000176933, HSPE1, ENSG00000234460, ENSG00000240006, WDR37,
KRT15, VAC14, PCSK7, ZNF324B, ENSG00000233255, AHNAK2, DNAH9, CYB5B, ENSG00000273154, AC090340.1, RAD9B, OR2B3, IGLC4, ENSG00000257808, PRLH, PKIA, ENSG00000235910, RN7SL330P, ENSG00000283549, ENSG00000267594, SLC26A6, MIX23, ENSG00000228903, AC091588.1, ENSG00000260519,
LYSET, IL4R, STKLD1, PHF19, ZNF8, HMGCL, GPR85, SMAD2, ZBED8L, FUNDC2, PANK1-AS1, ZFP30, SLA, NIP7, PINK1, TRMT10C, IGF2R, AP001412.1, ARGLU1, NDUFS5, SCN9A, GPD2, ABHD8, AC016866.2, GAMT,
ENSG00000258529, RUBCN, OSER1, LOC102723690, DENND3, EP400P1, TNFRSF8, AC125494.3, RARA, MYO10, LINC01843, CCP110, RBM26, NUDT6, HCG20, ZNF134, ENSG00000280303, MIR548AL, TRMU, GSN, ZFYVE26, PCSK5, PEF1, LOC124902769, AC096920.1,
ENSG00000270612, AVPR2, AL358613.2, DRC11L, ALDH7A1, MCRIP1, BRINP3, SEC11A, ENSG00000243664, AC243830.2, PTPN4, FRMD6, THAP7-AS1, TEF, WARS1P1, SLC14A2, GLA, SNORD45C, PTPRA, RAB38, ENSG00000226200, RN7SKP156, NSD2, RAD21, PTPN7,
RNA5SP211, ASTILCS, SPTSSA, NSFL1C, AGAP3, LINC01435, CRADD-AS1, CLEC2B, IL12A, FMC1, SUGP2, TIMM21, ENSG00000227370, GNAS, HSD17B2, VTRNA3-1P, GSK3B-DT, KCTD6, STRN3, WDR43, ZBTB49, ENSG00000258941, KPNB1, RNF121, AL136115.1,
PHF1, ENSG00000180385, NEUROD6, FARP2, SYTL2, TIPE2, SOCS5P5, LIFR, AKT1S1, UBA2, ENSG00000267265, ENSG00000259066, ELL, ZNF737, USP48, EGFL7, TTC23L-AS1, MAPRE1P3, UVRAG, GLMP, LINC01234, CLNK, RHOBTB3, AC010271.2, PFKFB3-AS1,
SDK2, CSRNP2, NAP1L1, ZNF652-AS1, SHROOM3, COMMD6, DPM1, EXOC7, MT-ND4, VPS54, NLRP1, TRMT10A, SMURF2, CDC42SE2, SLC26A2, AC004223.2, THUMPD1, NMT1, APMAP, ENSG00000255730, ENSG00000278029, ZNF425, CYP4B1, RNU6-571P, LRRC75B,
YBEY, ENSG00000234688, APOC1, PSG3, AL157834.1, FGFBP3, TAF1C, ENSG00000249887, CENPL, LOC105370802, SLC38A2, HSCB, MID1IP1, TMEM242, HOXA13, MRI1, AC079298.1, MEPCE, GPRIN1, TUBGCP3, SRSF10, GTF3C1, ALDH18A1, AL357832.1, BNIP1,
PDSS1, ID4, GLOD5, RPS15, XRN1, ENSG00000250634, ISLR2, TNFSF11, WNK1, TP53I11, BIN1, PPP4R3B, GLIS3, ENSG00000228839, ENSG00000238045, NAGLU, KAT5, PITHD1, LRRC63, SPACA5, SURF6, SP7, ENSG00000274569, AL391704.2, GLCE,
PPP2R5A, TSSC2, ARSB, UBE2C, BLOC1S3, DCTN6-DT, ENSG00000279361, ENSG00000183929, ENSG00000158747, SRD5A3-AS1, LINC01639, ARL8BP1, PACSIN3, KRT7-AS, ENSG00000267692, ENSG00000277502, ENSG00000257376, MCPH1-DT, SORBS3, MIR4638, RPS6KL1, LSM14A, LGALS3BP, STIM2, RFT1,
ENSG00000254610, RABEP1, CDK4, PSMB4, ENSG00000169084, ZNF573, TIMCC, INIP, NSA2, LOC645967, OR1H1P, SLC8A1, AL137856.1, C1orf35, MARCHF4, RN7SL371P, CHPF2, FNBP1L, NIN, SCN4A, TPSP2, NDRG1, CEP152, TNFAIP1, AC011815.1,
SGMS1, RNA5SP243, ENSG00000233263, ENSG00000279259, PANK2, KANSL2, SH2D3A, TBCK, ATP8B2, AC008897.2, MIR216A, ENSA, CATSPERQ, SUN1, DCAF1, ENSG00000265257, AC078846.1, SEMA4D, ETAA1, GAS1, MYL12A, GPT, ENSG00000251301, PLK2, SBF2,
NEURL2, COQ10A, TXNL4B, DMXL1, GLYR1, RNU6-716P, LOC124900372, SLC26A5, LTBP2, ENSG00000283138, PDXK, ORC5, KCTD18, C9orf85, SPCS3-AS1, OR4A11P, NDUFV1, RN7SKP253, AC116036.2, PCDHGA8, LPP, CNIH1, LHFPL6, AC022154.1, PLCXD1,
FIGNL1, ZFYVE21, GSTO2, GRIN1, LINC02864, CAV1, AL121901.1, STARD4, ENSG00000229316, SNORA28, AC093152.1, AC005920.1, H1-0, TRAF6, BMP7, ENSG00000226041, VPS52, NCAN, MT-TY, CNTNAP5, PRKX, PRIM2, FHL2, RCAN3, ZNF138,
TMEM164, NT5C, AC026770.1, GPRC5D-AS1, TUBD1, ENSG00000234767, AP001062.2, ENTPD3-AS1, MIR4296, C16orf86, SNORD55, SYNJ2BP, NIFK-AS1, ENSG00000249072, BRMS1L, PPT2-EGFL8, AC245884.8, ENSG00000229407, ILF3-DT, LINC02766, LCMT2, OSBPL7, ARID3C, ARHGAP22, RFX4,
MATN2, BSN, HAO2, PATL2, RHEBL1, SP140L, OR51I2, BTK, RIN1, AL008718.3, NMT2, MIR3119-2, RPL31P33, WASF1P1, MGAT4A, MED26, BCKDHA, ATAD1, CARD18, ENSG00000260156, AL611929.1, AC110491.1, PHF21A, GALC, KCNQ5,
DNAAF4-CCPG1, PITX2, MIR6068, ENSG00000272662, TRAPPC3L, DERL1, ZNHIT6, NANS, MTND5P11, ENSG00000271855, GPR21, OR13Z1P, TRMT2A, SRSF11, NAPRT, FGF8, ODAD1, GNG5, PPP1R14B-AS1, ENSG00000227775, MRPL3, ENSG00000283619, ENSG00000272502, WDR1, ENSG00000267165,
EXO1, DRG2, ALG8, NLRX1, AC009403.2, NARF-AS2, HSPB9, ENSG00000225506, DLG2, THAP9, RIOK3, HPX, HPDL, FANCL, AQP1, SPACA9, MCTS2, TMPRSS11E, GGA1, PPP1R11, PRDM13, SFTPC, AC113347.4, TES, LOC124906209,
LMX1B-DT, CHRAC1, SP5, MUC16, TTC4, GOT1-DT, TMEM52, FSD1, MDFIC, ENSG00000227486, CRYBG3, MRPS5, UNG, RPS5, LENG8-AS1, STK11IP, ABCG2, RRAGC-DT, ENSG00000242440, SLC7A6OS, RPS15A, NKIRAS1, AC091044.1, ENSG00000238141, ENSG00000257680,
CTSO, TBC1D8, PRKAB1-AS1, SOX2-OT, ANKRD13C, ARRDC3-AS1, CHST10, ADGRE5, ENSG00000226747, GATAD1, BEGAIN, BRSK2, FAM111A, COLEC11, LARGE1, SOCS3, B3GNT9, TOX2, ZNF747, KCNT1, LOC100421093, VPS41, TMEM116, DMTN, AC027514.2,
AC027801.1, ENSG00000237806, PNPLA6, AC009961.1, ERH, MON2, PTCD3, DARS1-AS1, TRMT1, AUTS2, KBTBD6-DT, AL136146.2, ST7L, ENSG00000250319, PPP3CA-DT, AC010223.1, SGSM2, ENSG00000254678, ENSG00000244541, ENSG00000205622, SLC6A20, ENSG00000276140, RPL36AP21, GHITM, ENSG00000242242,
ENSG00000266905, TMEM216, MKRN1, GTF2B, ENSG00000240063, ALPK1, GON7, ENSG00000255198, HOXA-AS3, IKZF3, SLC25A40, ODF1, THEM6, PHLDA3, ENSG00000259513, PHKB, SCN2A, CSMD1, ZFYVE1, SELENOP, ITIH3, FAM131A, MAFK, RNU6-693P, ANKRD10,
AL354956.1, LRP10, ELMO1, ANKRD13A, ACHE, FBRSL1, LRATD1, DCAF5, WIPI2, RMC1, WSB2, ENSG00000243025, CPNE6, CEP131, CREBBP, TMEM106C, AC008759.2, CDH24, LINC03102, LRRD1, NDUFS3, VMAC, AP000640.1, ENSG00000213612, NCS1,
COASY, MANBA, ENSG00000272524, GEMIN5, RN7SKP171, KCNN4, ENSG00000274691, PPP2R3A, DRAP1, NIT2, RHBDF1, ZNFX1, ESRRA, AL358115.1, SERP2, GRIK4, MAP3K13, VIM, RPUSD3, LOC124900193, AC072062.1, GAPDHP22, TRABD, TTLL4, ZNF687,
HPS1, LINC00868, ENSG00000268049, AFDN, GOLPH3L, ENSG00000274481, PLCH1, ENSG00000241473, TNK2, ENSG00000188459, SRGAP3, AC099487.1, FAM76B, RPA3, TGFBI, DLAT, BEND3, ZNF649, RING1, HYCC2, BRK1, CD37, CISH, EMSY, NOD1,
CEP135, ENSG00000226553, STUB1, TAS1R1, AL592301.1, Y_RNA, VPS13B, TNFRSF10B, USP45, ATG13, ZNF383, RBKS, CCDC88C-DT, CCDC28A-AS1, TRAV2, PRRC2A, TUBB2A, HTR7P1, SNHG7, ZBTB24, LINC01266, AC025162.2, ENSG00000236414, ENSG00000260910, KIF2C,
ATP1B3, TLR1, INSIG1-DT, OSMR, XAF1, AC018511.1, SMPD2, ZNF841, DCAF4, ZNF286A, ACSL1, HTR5A, SLTM, CLDN16, CDH11, ENSG00000257986, FAIM, ENSG00000235021, OSGIN1, CASP4LP, RGMB, CRIM1-DT, ENSG00000233723, YEATS4, MAL2,
TRAF7, SLC35F2, AC092484.1, MRO, NRG4, H3P42, TDRG1, MSL1, AC010319.3, TOR1A, NUDCD3, LONP1, CKB, SPRED1, LINC02273, PLEKHA8, ZNF736, ELMOD2, RPA2, HAPLN1, KLRK1, AL365356.4, TRAPPC2B, MIR5708, HJURP,
ARLN, CDK10, ENSG00000248528, CDC20, DNAJA1, MIR3681HG, TMEM87B, PTPRO, ATP6V1G1, MIR4269, OXSM, HNRNPLL, VAPA, EZH1, RPSAP10, DNAJA3, SPDL1, SOD3, ZNF252P-AS1, OR1N1, SNHG33, NUMA1, POC5, BKGD, SEPTIN7P9,
MT-TA, ENSG00000237863, TUBB, UBE2D2, ENSG00000276496, CEBPB, RNVU1-26, GTSE1, SEC23B, AL132657.2, SPAG5, LRP4-AS1, ENSG00000267239, SFN, PLEKHA2, CUTC, LAGE3, SPAG4, COMT, ZFP69B, CCDC137, MAN2C1, TMPRSS3, TRIM61, ABHD2,
ZNHIT3, MED15, AC008763.1, ENSG00000231856, MOK, RBBP8, ADAMTSL5, RN7SL728P, NINJ2, S100A14, GAPVD1, SERBP1, INCENP, AC022146.2, REXO5, AC006450.1, PRPF4, ZNF691-DT, LCP1, RAD51-AS1, LOC100506474, SLC43A3, SENP1, VASP, ENSG00000228252,
RDH14, BIK, ENOX2, TMUB1, ENSG00000230156, PLEKHA4, NRF1, ZNF224, ALDH1L2, TEPSIN, ZBTB6, KCNH7, ARRDC1-AS1, CNGA1, ENSG00000234625, LOC105370777, TBXAS1, LRRFIP2, WDR59, CHD4, AC006947.1, NICN1, NRDC, JPT1, COQ7,
RNU4ATAC7P, SEC14L5, TNFSF18, LINC03235, ZSCAN5A, GLI3, PAX8, WDR48, TIAM1, ATIC, HEXD, AMBRA1, ARHGDIB, TOPORS, ILRUN, RTEL1, CDKN3, TUBA3FP, WDR89, ENSG00000248121, HSD17B1, ANKRD33BP1, HSD3B7, ENSG00000256164, ARRDC1,
LOC124901355, DDX41, SCFD1, ARHGEF12, PIN1-DT, AIDA, ENSG00000223475, HIBCH, IGLV1-51, AL162311.3, ENSG00000274617, RPS10-NUDT3, GBE1, MYO7B, ARMC10, HSPBP1, ENSG00000215447, SLC41A3, ENSG00000256500, TBCC, ZNF365, SPATA41, LBHD1, LOC107985213, SMC4,
GUCY1A1, RBM6, ZSCAN16-AS1, SMIM14-DT, DNAJC25, ENSG00000199831, RNU6-1304P, MRPL20, RPL21P117, BRAP, TAF1A-AS1, CCNO, NDUFB7, SPRYD7, TRAV17, ENSG00000280285, ANO6, UCA1, HBE1, RPL21P25, MTA2, CEP97, AC018653.1, EIF3F, ALKBH2,
AC025437.4, LMNB1-DT, ARHGAP27P1-BPTFP1-KPNA2P3, BCL2L11, CD34, RADIL, ENSG00000263179, FGL2, EEF1A1, HOXA10-HOXA9, SFI1, DEGS2, SPRY4, TPM3, PLXDC2, ILDR2, DAB2IP, MCF2L, SLC25A30, IMMP1L, XKR9, PRDX6, MAP7-AS1, RNU4-35P, ACO2,
THNSL1, NQO2, BOC, RN7SL655P, AC079834.2, L2HGDH, PICALM, SFR1, ADGRG3, FDFT1, IL20RB, RNU6-942P, CFAP70, RHOH, DDX55, AC093722.1, SNORD3J, ENSG00000182912, PDIA6, BUD13, MIR3928, ENSG00000280022, RNASE11, IRF5, SCAMP1,
LINC00629, ENSG00000257228, MIR6504, LONP2, TARS3, TUBE1, SLCO4A1-AS1, FRG1JP, TMBIM1, RBP2, MEN1, SORT1, MAP7D3, MAPK7, ENSG00000253172, ZNF70, KBTBD4, AC121338.1, MIR5695, SIPA1L3, RNY3P1, VPS37A, DLX2-DT, ENSG00000272822, RNU6-264P,
AC015802.4, RPSAP21, CNOT4, ENSG00000241162, DSG2-AS1, NUDT3, ENSG00000213133, SLU7, NECAP1, PDCD6IP, MRPS16P3, ENSG00000258244, ENSG00000216519, ZNF786, CEP170, RNF217, CA11, POLD1, AC013565.3, UBR7, EML6, SRSF1, PPP1R16A, ENSG00000282024, PABIR3,
EFHB, RBM15, AFG3L1P, CCNH, ENSG00000259943, CHCHD6, MPHOSPH8, SLC16A7, NAGK, LRSAM1, ENSG00000244723, SNORA44, SPRYD4, TRIR, GFM1, TMEM150C, TYW2, TTLL6, MIR6833, PSD, ENSG00000267740, EOLA1, AL731577.2, AL359636.1, VASN,
AC108751.4, NECAB2, AKAP5, SUCLG2-DT, WDR46, ARL4A, PIP5K1C, GALNT2, RNU6-638P, ETFDH, NT5C3A, ENSG00000224778, ENSG00000283563, CAPS2, AC092171.4, ENSG00000262099, AGTRAP, ACOT8, PHRF1, AL162231.2, DNMT3B, ZNF385D, ZKSCAN5, CHFR, CPEB2,
ENSG00000227540, GK5, MIR759, KMT2E, RSAD1, ARPC4-TTLL3, NPR1, RP9, LGALS13, CADPS, MYO3B-AS1, NEK2, GALNT14, HAUS3, LATS1, AKAP1-DT, CSTB, ANP32A, EEIG2, AF001548.2, BANK1, MIA2, ENSG00000228548, KIF21A, C1D,
PHLPP2, NINJ1, PTPN11, CTCF, EPB42, AC010336.1, NELL2, GFPT1, CMTM3, CCDC92B, ENSG00000253695, ENSG00000279541, RNU6ATAC31P, GFAP, THAP8, NUFIP2, MSL3P1, RN7SL736P, ANPEP, GYS2, ENSG00000227011, AC022211.1, FOSL2, LAMC2, SGCA,
MARK2P7, LMAN2, RRAS, MPP1, RB1CC1, RNF11, CAND1, LINC00543, PXK, MIR99AHG, RNU4-45P, UBR1, ENSG00000261029, PYCR3, TK2, HYAL2, MMP14, SCMH1, FKBP15, TCIRG1, RPL7A, ENSG00000257622, XRN2, FAM219B, ULK2,
NFKBID, LNX1-AS2, AC096649.1, HLA-DMA, KIFBP, SPEF2, SLC2A6, NGLY1, ENSG00000254699, CNOT9, ASPRV1, LMNTD2-AS1, DYNC2I1, PRKCG, COX5A, GCN1, LOC101927657, NUDT7, TNFRSF11A, INTS6L, PDE2A, TMTC4, GRB2, AL137244.1, STXBP5-AS1,
ENSG00000267314, ENSG00000259867, VEPH1, ABCA3, UBFD1, DDX39B, KLLN, ENSG00000253445, TIAM2, GFPT2, ENSG00000283151, IQCK-AS1, AC138466.1, RNU6-256P, POLR1B, TNFSF13, UBE2U, SAXO6, GNPAT, KIAA2013, AL359317.1, MIR548B, MIR205HG, SPINK2, LOC101927793,
RNU6-166P, HEATR1, ACACB, CCDC86P2, USP39, SBNO1, CSNK2A2, SZT2, MGLL, SLC10A7, ZBTB40, CBFB, MGAT4EP, CCDC167, EFL1, MIR548J, TRBC2, TANC1, TAB2, AC007405.3, RD3, ENSG00000214826, BCKDK, TTC23, ERCC6,
CCNB1, SNORD116-26, ENSG00000231196, ENSG00000239969, RER1, KLF11, CWC25, ZBED6, ENSG00000244088, LIG1, PPHLN1, LOC124901505, ENSG00000235848, KPNB1-DT, MPZL1, SHPK, ZMAT3, ENSG00000272274, RHBDD3, RPLP0P2, SERINC5, PRKCSH, PLEKHG1, INHA, TSC22D1-AS1,
RPL24, AL645608.1, PDE7A, HDHD5, ZNF252P, CLN6, GOSR1, U2SURP, HASPIN, GPHRB, ARRB2, ENSG00000231991, KCNG1, SAYSD1, EMP1, UFM1, ENSG00000255966, DDX39B-AS1, LHPP, ANKRD24, CFL1, HINT1, RTL8C, TONSL, PPP2R2C,
LINC02642, ENSG00000198106, PALM2, ABCD3, ENSG00000255136, HERC2P9, NFKBIZ, CYLD, MPZL3, DUS3L, CDCA7L, RPL26, CIPC, AC018358.1, PEA15-AS1, MCF2L2, FGB, SDHC, PDK1, SCAMP5, ZDHHC16, SLIRP, PTPRR, NMRAL2P, CCDC25,
ENSG00000272459, PLAUR, RANBP1, DCPH1, IRS1, MIR4458HG, ENSG00000228404, LIAS, EGLN3, SRSF5, INO80D, ABCC5, PPAT, ZNF205, GOLGA5, NFATC4, WDR83, MTCO3P43, FAT4, NME7, TRUB2, TMED9, NUDT2, CDH2, ENSG00000279632,
FOXO1, RAB29, MIR548A3, CABLES2, UBP1, ENSG00000260174, EPC1, NXF1, MAP3K12, ENSG00000232342, AC137936.1, GGNBP2, NRP2, SIRT2, ENSG00000255104, ZFYVE16, LMNB1, MTR, PDYN, ZBED5, IP6K1, ENSG00000233937, HOXA4, ETS1, TTC6,
AC090607.5, PTK7, BTNL12P, MIR8059, PDIA5, SRPK1, HAGH, KRT8, GCLM, COPZ1, AC090844.2, MIR4470, IDO1, ZNF398, VSIG10, LNPEP, CATSPERB, HENMT1, MRPL33, SLC26A8, AC233992.1, TICRR, PTCD1, PCID2, HINT3,
ENAH, DHRS13, ENSG00000234999, TOR1AIP2, GYS1, BLTP3A, ENSG00000223864, PRMT1, RAB5C, TAF1A, SLC35B3, SLC41A2, MFSD8, MIR9-1HG, HSBP1, IL10RA, EED, BCL11A, DGKQ, RNH1, GPR155, RCAN1, AC115618.1, RNA5SP112, AL035427.1,
LOC284788, IGLV2-18, ECI1, GRK1, SNORD114-19, HGD, STXBP2, ENSG00000237053, ITPK1, TMEM258, RNU6-546P, DNMBP, AC105094.2, SDHAP2, ENSG00000250156, Z99774.1, ITGAM, BPIFA1, ZNF433-AS1, ANKIB1, RBM8A, PTRHD1, PYGB, TRAP1, LFNG,
PLEKHN1, KLF4, AL121790.2, GOLGA4, LINC00881, MINCR, SMARCAD1, ATP13A4, ENSG00000279988, PLEKHM3, MTND4LP9, MAD2L2, FBXL13, DUSP18, ZNF575, SLC49A4, RNU6-782P, LYPLAL1, AC092747.1, SEPTIN12, C8orf82, ERLEC1, ZBTB44, ENSG00000278050, ZNF524,
EMG1, AAR2, MVB12A, FSD1L, PTGR3, AC103724.3, CXCL2, ENSG00000269354, DEPTOR, CALCA, MT-ND2, ENSG00000230465, NHLRC1, ENSG00000255568, SIPA1L1-AS1, SSR4P1, CAPN2, MRPL4, SLC38A4-AS1, APEX1, LYN, ENSG00000279747, MYH14, ENSG00000234168, OBI1,
SNORD82, SAMHD1, ENSG00000232508, AC009950.1, CDT1, ENSG00000237980, RNU4ATAC11P, ENSG00000270287, TMEM139, MIR3124, JTBP1, LOC124904039, AC083843.2, TRAJ14, CLCN2, KDELR1, B4GALT1-AS1, TPP1, MIR601, ENSG00000277922, FCHO1, NSMCE1, NGFR, SGPL1, ENSG00000225760,
RAB3IP, TSPAN4, LINC00426, Z82244.2, FNIP2, PIK3R1, ENSG00000273767, VCX2, FAM89B, LINC02851, ENSG00000225063, BDH1, ARFIP2, METRNL, HDDC2, LINC01820, ENSG00000228242, BUD31, DIPK2A, CFAP96, RNA5SP493, ENSG00000259467, WNK4, FOXN2, LINC01003,
RNU1-1, KRT80, SNORD101, IGF2BP3, SARAF, LOC101927259, ENSG00000228292, TNC, BRME1, MRPS10, BLCAP, ZNF747-DT, SLC35B1, CWC22, H1-2, WDR5B, HSD17B6, ENSG00000227773, LOC100421308, CEMIP2, PIGX, MRPS6, ZFTRAF1, CLIP1, G3BP1P1
